# 1-alkenylglycerophosphoethanolamine O-acyltransferase activity

Organism: Sus scrofa
Source: Gene Ontology annotations
Aspect: molecular function
Evidence codes: IEA electronic annotation

Catalysis of the reaction: 1-alkenylglycerophosphoethanolamine + acyl-CoA = 1-alkenyl-2-acyl-glycerophosphoethanolamine + CoA.

Genes annotated directly (1):
- LPCAT4 (lysophosphatidylcholine acyltransferase 4): enables, IEA

Identifier: GO:0047166
Parent terms: is a acyltransferase activity, transferring groups other than amino-acyl groups
